Organism: Arabidopsis thaliana
Source: miEAA, miRBase Seed family mature

microRNAs (1):
ath-miR822-5p

microRNA set: GCGGGAA
